Ureteral Neoplasms
Homo sapiens, Rat Genome Database disease ontology annotations

Cancer or tumors of the URETER which may cause obstruction leading to hydroureter, HYDRONEPHROSIS, and PYELONEPHRITIS. HEMATURIA is a common symptom.

Identifier: DOID:9003753
Synonyms: Neoplasms of Ureter; Ureteral Neoplasm; Ureter Neoplasm; Ureter Neoplasms
Parent terms: is a ureteral disease; is a Urologic Neoplasms
Evidence codes: EXP inferred from experiment

Genes annotated directly (1):
- AHR (aryl hydrocarbon receptor): EXP from CTD PMID:19755661
